positive regulation of synaptic vesicle recycling
Rattus norvegicus, Gene Ontology annotations

Any process that activates or increases the frequency, rate or extent of synaptic vesicle recycling.

Identifier: GO:1903423
Synonyms: up regulation of synaptic vesicle recycling; up-regulation of synaptic vesicle recycling; upregulation of synaptic vesicle recycling
Parent terms: is a positive regulation of transport; is a regulation of synaptic vesicle recycling
Regulates: positively regulates synaptic vesicle recycling
Child terms with annotated genes: positive regulation of synaptic vesicle endocytosis (13)
Aspect: biological process
Evidence codes: IBA biological aspect of ancestor; IEA electronic annotation; IMP mutant phenotype; ISO sequence orthology; ISS sequence or structural similarity

Genes annotated directly (4):
- Dnm1 (dynamin 1): involved in, IMP PMID:17880892; IEA
- Dnm3 (dynamin 3): involved in, IMP PMID:23687302; IEA
- Pclo (piccolo (presynaptic cytomatrix protein)): involved in, IMP PMID:31074746
- Plaa (phospholipase A2, activating protein): involved in, ISS; IBA; IEA; ISO

Further genes annotated to more specific terms (12):
Dnm1l Sh3gl1 Tor1a Abca13 Bcl2l1 Nlgn1 Mff Ppp3cc Picalm Ap2m1 Snap91 Lrrk2
